Organism: Mus musculus (genes given as human orthologs)
Source: Harmonizome dataset MPO Gene-Phenotype Associations
Set type: phenotype
Association: gene-phenotype associations from phenotyping studies of knockout mice
Measurement: association by various assays depending on phenotype

Genes (22):
- SLC18A2 (solute carrier family 18 member A2)
- SLC35D3 (solute carrier family 35 member D3)
- LYST (lysosomal trafficking regulator)
- AP3B1 (adaptor related protein complex 3 subunit beta 1)
- MECP2 (methyl-CpG binding protein 2)
- RAB27B (RAB27B, member RAS oncogene family)
- HPS3 (HPS3 biogenesis of lysosomal organelles complex 2 subunit 1)
- SLC7A11 (solute carrier family 7 member 11)
- MAGED1 (MAGE family member D1)
- TPH2 (tryptophan hydroxylase 2)
- HPS4 (HPS4 biogenesis of lysosomal organelles complex 3 subunit 2)
- DTNBP1 (dystrobrevin binding protein 1)
- CELF6 (CUGBP Elav-like family member 6)
- HPS1 (HPS1 biogenesis of lysosomal organelles complex 3 subunit 1)
- AP3D1 (adaptor related protein complex 3 subunit delta 1)
- BLOC1S6 (biogenesis of lysosomal organelles complex 1 subunit 6)
- BLOC1S4 (biogenesis of lysosomal organelles complex 1 subunit 4)
- DDC (dopa decarboxylase)
- RAB27A (RAB27A, member RAS oncogene family)
- HPS5 (HPS5 biogenesis of lysosomal organelles complex 2 subunit 2)
- DISC1 (DISC1 scaffold protein)
- BLOC1S5 (biogenesis of lysosomal organelles complex 1 subunit 5)

Set: decreased serotonin level
reduction in the amount of biochemical messenger and regulator, found in the CNS, gastrointestinal tract, and produced by platelets that mediates neurotransmission, gastrointestinal motility, hemostasis, and cardiovascular integrity (Mammalian Phenotype Ontology, MP_0010070)
Link: http://www.informatics.jax.org/searches/Phat.cgi?id=MP:0010070
